# KINGS-1

Organism: Homo sapiens
Source: Harmonizome dataset GDSC Cell Line Gene Expression Profiles
Set type: cell line
Association: gene-cell line associations by differential expression of gene across cell lines
Measurement: gene expression by microarray

High expression (153):
GAP43, EMCN, NECTIN3, PLA2G5, GOLIM4, FHOD1, ANGPT1, MMP16, PTPRZ1, NRGN, CCDC102B, EPHA3, PLOD1, ENDOD1, SLN, ZNF385D, DIRAS3, ECE1, ARSJ, DTNA, NDP, TRPM3, CHST1, GANAB, GLIPR1,
PTN, SLC20A1, ANGPTL2, BAALC, CORO2B, ATG16L1, DBNDD1, PFKFB3, EYA4, MINAR1, MRPS6, CNIH3, SLC5A3, ZBTB20, TNC, LAMA4, DYNLT3, POSTN, CHPF, COLGALT2, SERPINI1, MXRA5, TSPAN9, IGFBP5, CAV3,
ITGA3, KIAA0040, COL9A3, CAVIN3, PLXND1, CDK2AP1, EXTL3, DNAI1, CYB5R2, SLC4A4, LAMC1, CD81, ROM1, POMGNT1, NID1, FAM168A, HEY2, CDK19, CHRNA9, NES, GPM6B, MAP1A, BACE1, SH2B3, DENND5A,
SYNJ2, PKM, SRPX, PIPOX, SSX2IP, LDB2, PJA2, CRYAB, CD151, HS3ST3A1, DRC4, OR2H1, CTSB, ADAMTS3, SPARCL1, B3GAT3, CHI3L1, NPAS3, SEC14L2, GPC1, MAN1B1, ADCY8, FJX1, SMPD1, MRC2,
SCARA3, DCBLD2, HR, ADAMTS9, MAP1B, ATXN1, LPL, CAPN5, LRRN3, TFB1M, HTRA1, KCNN4, PRRX2, POU3F2, APOD, PPFIBP1, SPRY1, GSN, SLC4A3, RGS2, PLXNA1, PDLIM4, A2M, ARHGEF17, SCHIP1,
MTMR11, STX1A, CD63, TRPM8, GPR3, FABP7, RIMS1, WNT2, ANGPTL3, C1QTNF1, CALHM2, ITGA5, HIP1, SGCB, HCFC2, SHCBP1, ATP1B2, FGF1, PXN, GRB10, HEY1, SULF1, PLEKHB1, DBP, ARHGAP24,
MTCL1, MOXD1, ZHX3

Low expression (203):
SURF2 POLR1D NHEJ1 NOLC1 ATIC METTL17 CDK8 CHRNE ATF4 SCIN LRRC8B DENND4C PTER RPS19 KLK5 GMIP ESR2 MTHFR H2BC10 PPM1A DDX21 GARNL3 NUS1P3 SHLD2 CYP39A1
ASNS RBBP9 TMC6 HOXA6 MTMR12 FABP3 CACNA2D2 NDC1 CRYGC MRPL34 CD40LG PDCD6 PDCD11 IKZF5 MIA2 TIMM23 H2AC18 H2BC6 PPP4R3A PPP2R3B LTBR TBL1Y SIRAL2 TAF13 H2BC12
CD160 MORN1 FAF1 SIX2 H2BC7 PPA1 IQGAP2 DMAC2L HSD17B2 DHX35 OR7E156P PSG3 NGDN PLCG2 IRF5 RPS6 FBP1 SMYD3 PSPC1 RELN H2AC13 TNK1 BAG1 RPL3 SSX3
RPL13A ZFP64 SUPT20H CHD5 ZNF557 PSAT1 RPS5 PLA2G1B NEUROD6 SELENOP TIMM9 CCNB1IP1 PCK2 RHBG MTHFD2 CDKN2C ZBED4 SLC6A20 RLN1 TCF20 HOXA5 EIF3K TXK RPS29 NUP50
GRM8 CEBPG RPL10A ATP7B TPMT SDHAF3 PTPN3 ZBTB14 ZNF711 TMSB4Y SIK1 ABCG1 IL20RA SCO2 JTB ERCC2 PAPOLA IFNA8 LILRP2 RAB3IL1 RPL36AL ADSL ITGA8 TES YY1
PPP2R5E CXCL6 FCGR2A H2BC12L PLAGL2 NVL CYP2J2 SLC29A3 TRH GLMN UCHL3 AHCY ABCD4 GLRX5 CYBA MRPS16 RPS9 PSG5 KRT7 DEFA6 SPRR1B UCK2 COX7A2L ALKBH1 LRRC8D
CFHR2 PFKFB2 MCF2L DDX18 TSGA10 E2F4 IGFALS CEBPA DUSP11 DEFA5 TMEM38B PAX8 SPN TWNK EAF2 ARHGAP11A CAMK1D AGPS CDK5RAP1 SERPINB3 PSEN1 CPSF6 ASIC3 ALG5 CFD
RNF6 WBP4 CDV3 ADK WNT2B RABIF ZNF142 GTPBP2 SRSF5 OTUD7B ANKFY1 RPL31 MYCL ZSCAN2 ALDH3B2 LY9 SLC7A7 LRRC1 CLDN3 WARS1 GAST VIPR2 MED25 GMPR2 MAPK8
SLC38A3 MS4A4A STXBP2
